rheumatoid arthritis pathway
Rattus norvegicus, Rat Genome Database Pathway Ontology annotations

Rheumatoid arthritis is an autoimmune condition characterized by persistent inflammation. Several pro-inflammatory cytokines and chemokines are over-activated.

Identifier: PW:0001019
Synonyms: atrophic arthritis pathway; rheumatic arthritis pathway; rheumatic polyarthritis pathway; rheumatoid arthritis disease pathway
Parent terms: is a arthritis pathway
Evidence codes: IEA electronic annotation

Genes annotated directly: IEA from KEGG (79):
Jun RT1-Bb Cd28 Atp6v1b2 Ccl12 Tgfb2 RT1-Da Angpt1 Atp6v0e2 Tgfb1 Atp6v1g1 Vegfb Tnf Flt1 Tcirg1 Atp6v0e1 Ltb Ifng Itgb2 Atp6v0b Atp6ap1 Fos Atp6v1b1 Tlr4 Atp6v1g3
Il15 Ccl20 Ctsl Tnfsf11 Tek Ccl3 Atp6v0c Mmp1 Atp6v0a2 Ctsk Il18 Atp6v1c2 Atp6v0a1 Atp6v1d Atp6v1c1 Il1b Il23a Cxcl12 Acp5 Mmp3 Atp6v1a RT1-DOb Ctla4 Tnfrsf11a Csf1
Il11 Ccl5 RT1-DMa Atp6v0a4 Atp6v0d1 RT1-Ha Icam1 Atp6v1e2 Il1a Itgal Cd86 Atp6v1f RT1-DMb RT1-Ba Tgfb3 Cd80 Vegfa Il6 Atp6v0d2 Pgf Tlr2 Atp6v1g2 Tnfsf13 RT1-Db1 Atp6v1h
Tnfsf13b RT1-DOa Atp6v1e1 Csf2
